Phenotype: short photoreceptor inner segment
Species: Mus musculus
Database: Mouse Genome Informatics, Mammalian Phenotype annotations of single-gene genotypes
Description: decreased length of the photoreceptor region which contains the machinery of the cell (mitochondria, golgi, endoplasmic reticulum, etc) and where opsin molecules are assembled and passed to be part of the outer segment region
Identifier: MP:0008582
Synonyms: decreased photoreceptor inner segment length; reduced photoreceptor inner segment length
Parent terms: is a abnormal photoreceptor inner segment morphology

Genes whose perturbation gives this phenotype (26):
- Cep78 (centrosomal protein 78): Cep78<em2Gpt>/Cep78<em2Gpt> PMID:36206347
- Stra6 (stimulated by retinoic acid gene 6): Stra6<tm1Nbg>/Stra6<tm1Nbg> PMID:22467576
- Prph2 (peripherin 2): Prph2<em1Sal>/Prph2<em1Sal> PMID:37914688
- Tulp1 (TUB like protein 1): Tulp1<tm1Pjn>/Tulp1<tm1Pjn> PMID:10607826
- Lca5 (Leber congenital amaurosis 5 (human)): Lca5<Gt(AG0283)Wtsi>/Lca5<Gt(AG0283)Wtsi> PMID:21606596
- Ush2a (usherin): Ush2a<tm1Tili>/Ush2a<tm1Tili> PMID:17360538
- Mtnr1a (melatonin receptor 1A): Mtnr1a<tm1Rep>/Mtnr1a<tm1Rep> PMID:19706469
- Cln8 (CLN8 transmembrane ER and ERGIC protein): Cln8<mnd>/Cln8<mnd> PMID:8282051
- Ppargc1a (peroxisome proliferative activated receptor, gamma, coactivator 1 alpha): Ppargc1a<tm1Brsp>/Ppargc1a<+> PMID:29925537
- Agpat3 (1-acylglycerol-3-phosphate O-acyltransferase 3): Agpat3<tm1a(EUCOMM)Wtsi>/Agpat3<tm1a(EUCOMM)Wtsi> PMID:28578316
- Kcnb1 (potassium voltage gated channel, Shab-related subfamily, member 1): Kcnb1<tm1Dgen>/Kcnb1<tm1Dgen> PMID:30820446
- Crb1 (crumbs family member 1, photoreceptor morphogenesis associated): Crb1<rd8>/Crb1<rd8> PMID:12915475
- Atp1b2 (ATPase, Na+/K+ transporting, beta 2 polypeptide): Atp1b2<tm1Msch>/Atp1b2<tm1Msch> PMID:7525597; Atp1b2<tm1(Atp1b1)Mtg>/Atp1b2<tm1(Atp1b1)Mtg> PMID:9801359
- Pfdn5 (prefoldin 5): Pfdn5<nmf5a>/Pfdn5<nmf5a> PMID:20956523
- Lamb2 (laminin, beta 2): Lamb2<tm1Jrs>/Lamb2<tm1Jrs> PMID:10531444
- Crx (cone-rod homeobox): Crx<Rip>/Crx<+> PMID:24382353
- Syne2 (spectrin repeat containing, nuclear envelope 2): Syne2<cpfl8>/Syne2<cpfl8> PMID:26066746
- Rpe65 (retinal pigment epithelium 65): Rpe65<tvrm148>/Rpe65<tvrm148> PMID:21052544
- Kcnv2 (potassium channel, subfamily V, member 2): Kcnv2<tm1.2(KOMP)Wtsi>/Kcnv2<tm1.2(KOMP)Wtsi> PMID:30820446
- Irs2 (insulin receptor substrate 2): Irs2<tm1Mfw>/Irs2<tm1Mfw> PMID:15689562
- Oat (ornithine aminotransferase): Oat<tm1Dva>/Oat<tm1Dva> PMID:10655512
- Pde6a (phosphodiesterase 6A, cGMP-specific, rod, alpha): Pde6a<nmf282>/Pde6a<nmf282> PMID:18849587
- Rp1 (retinitis pigmentosa 1 (human)): Rp1<tvrm64>/Rp1<tvrm64> PMID:21052544; Rp1<m1Jdun>/Rp1<m1Jdun> PMID:25088982
- Asrgl1 (asparaginase like 1): Asrgl1<em1Xjz>/Asrgl1<em1Xjz> PMID:35118070
- Rpgrip1 (retinitis pigmentosa GTPase regulator interacting protein 1): Rpgrip1<nmf247>/Rpgrip1<nmf247> PMID:19679561
- Rs1 (retinoschisis (X-linked, juvenile) 1 (human)): Rs1<em1Fegu>/Y PMID:29379415
